Organism: Homo sapiens
Source: miEAA, NPInter mature

microRNAs (27):
hsa-miR-30d-3p, hsa-miR-30b-3p, hsa-miR-551a, hsa-miR-503-3p, hsa-miR-378d, hsa-miR-331-3p, hsa-miR-485-3p, hsa-miR-378f, hsa-miR-15b-5p, hsa-miR-422a, hsa-miR-424-5p, hsa-miR-195-3p, hsa-miR-378c, hsa-miR-103a-2-5p, hsa-miR-219a-5p, hsa-miR-1197, hsa-miR-1249-3p, hsa-miR-545-3p, hsa-miR-378b, hsa-miR-548p, hsa-miR-378a-5p, hsa-miR-744-3p, hsa-miR-16-1-3p, hsa-miR-378i, hsa-miR-378e,
hsa-miR-491-3p, hsa-miR-497-3p

microRNA set: CPSF1
